Organism: Homo sapiens
Source: Harmonizome dataset GTEx Tissue-Specific Aging Signatures
Set type: tissue sample
Association: gene-tissue sample associations by differential expression of gene across tissue samples
Measurement: gene expression by RNA-seq

Increased expression (2):
ABCA3, KIAA0408

Decreased expression (1):
- CAHM (colon adenocarcinoma hypermethylated)

Gene list: GTEx Blood 20-29 vs 40-49
aging signature described by "GTEx [Tissue] [Background Age] vs [Sample Age]" (Genotype Tissue Expression)
